Organism: Rattus norvegicus
Source: miEAA, miRBase Seed family mature

microRNAs (1):
rno-miR-615

microRNA set: GGGGUCC
